Organism: Mus musculus
Source: Gene Ontology annotations
Aspect: biological process
Evidence codes: IDA direct assay; IEA electronic annotation; IMP mutant phenotype; ISO sequence orthology; ISS sequence or structural similarity

Genes annotated directly (8):
- Ehmt1 (euchromatic histone methyltransferase 1): involved in, IDA PMID:24196706
- Tcf23 (transcription factor 23): involved in, IDA PMID:10652346
- Igf2 (insulin-like growth factor 2): involved in, IMP PMID:32557799
- Ptbp1 (polypyrimidine tract binding protein 1): involved in, ISS; IEA; ISO
- Prdm16 (PR domain containing 16): involved in, IDA PMID:24196706
- Id2 (inhibitor of DNA binding 2): involved in, IDA PMID:10652346
- Tnpo2 (transportin 2 (importin 3, karyopherin beta 2b)): acts upstream of or within, IMP (occurs in myoblast) PMID:17475777
- Zbed6 (zinc finger, BED type containing 6): involved in, IMP PMID:32557799

Further genes annotated to more specific terms (63):
- Akap1 (A kinase anchor protein 1)
- Ankrd17 (ankyrin repeat domain 17)
- Ankrd2 (ankyrin repeat domain 2)
- Bdnf (brain derived neurotrophic factor)
- Bhlha15 (basic helix-loop-helix family, member a15)
- Bhlhe41 (basic helix-loop-helix family, member e41)
- Bmp2 (bone morphogenetic protein 2)
- Cav3 (caveolin 3)
- Ccn3 (cellular communication network factor 3)
- Ccnd2 (cyclin D2)
- Csf1r (colony stimulating factor 1 receptor)
- Ctdp1 (CTD phosphatase subunit 1)
- Daxx (Fas death domain-associated protein)
- Dkk1 (dickkopf WNT signaling pathway inhibitor 1)
- Dll1 (delta like canonical Notch ligand 1)
- Dnmt1 (DNA methyltransferase 1)
- Ereg (epiregulin)
- Ezh2 (enhancer of zeste 2 polycomb repressive complex 2 subunit)
- Fgf9 (fibroblast growth factor 9)
- Foxo4 (forkhead box O4)
- Foxp1 (forkhead box P1)
- Frs2 (fibroblast growth factor receptor substrate 2)
- Fzd7 (frizzled class receptor 7)
- G6pd2 (glucose-6-phosphate dehydrogenase 2)
- G6pdx (glucose-6-phosphate dehydrogenase X-linked)
- Gsk3a (glycogen synthase kinase 3 alpha)
- Hdac3 (histone deacetylase 3)
- Hdac4 (histone deacetylase 4)
- Hdac5 (histone deacetylase 5)
- Hey1 (hairy/enhancer-of-split related with YRPW motif 1)
- Hey2 (hairy/enhancer-of-split related with YRPW motif 2)
- Mecp2 (methyl CpG binding protein 2)
- Med28 (mediator complex subunit 28)
- Msx1 (msh homeobox 1)
- Myocd (myocardin)
- Nfatc1 (nuclear factor of activated T cells, cytoplasmic, calcineurin dependent 1)
- Nfatc2 (nuclear factor of activated T cells, cytoplasmic, calcineurin dependent 2)
- Nfatc3 (nuclear factor of activated T cells, cytoplasmic, calcineurin dependent 3)
- Nkx2-5 (NK2 homeobox 5)
- Notch1 (notch 1)
- Pak1 (p21 (RAC1) activated kinase 1)
- Pdcd4 (programmed cell death 4)
- Pdgfb (platelet derived growth factor subunit B)
- Pi16 (peptidase inhibitor 16)
- Plpp7 (phospholipid phosphatase 7 (inactive))
- Ppara (peroxisome proliferator activated receptor alpha)
- Prdm6 (PR domain containing 6)
- Rbm10 (RNA binding motif protein 10)
- Rbpms2 (RNA binding protein with multiple splicing 2)
- Rcan1 (regulator of calcineurin 1)
- Rgs2 (regulator of G-protein signaling 2)
- Rgs4 (regulator of G-protein signaling 4)
- Rpl3l (ribosomal protein L3-like)
- Shh (sonic hedgehog signaling molecule)
- Smad4 (SMAD family member 4)
- Sox6 (SRY (sex determining region Y)-box 6)
- Tmem119 (transmembrane protein 119)
- Tomm70a (translocase of outer mitochondrial membrane 70A)
- Trim72 (tripartite motif-containing 72)
- Xbp1 (X-box binding protein 1)
- Ybx1 (Y box protein 1)
- Yy1 (YY1 transcription factor)
- Zfp418 (zinc finger protein 418)

GO term: negative regulation of muscle cell differentiation
Any process that stops, prevents, or reduces the frequency, rate or extent of muscle cell differentiation.
Identifier: GO:0051148
Synonyms: down regulation of muscle cell differentiation; down-regulation of muscle cell differentiation; downregulation of muscle cell differentiation
Parent terms: is a negative regulation of cell differentiation; is a regulation of muscle cell differentiation
Regulates: negatively regulates muscle cell differentiation
Child terms with annotated genes: negative regulation of smooth muscle cell differentiation (18); negative regulation of striated muscle cell differentiation (45)
